Organism: Aspergillus nidulans FGSC A4
Source: Gene Ontology annotations
Aspect: biological process
Evidence codes: IEA electronic annotation

Genes annotated directly (2):
- ANIA_04861 (transcription elongation factor DST1): involved in, IEA
- spt6 (chromatin-remodeling histone chaperone SPT6): involved in, IEA

GO term: regulation of mRNA 3'-end processing
Any process that modulates the frequency, rate or extent of mRNA 3'-end processing, any process involved in forming the mature 3' end of an mRNA molecule.
Identifier: GO:0031440
Parent terms: is a regulation of mRNA processing
Regulates: regulates mRNA 3'-end processing
